# interleukin-18 receptor binding (GO:0045515)

Organism: Homo sapiens
Source: miEAA, GO Annotations indirect mature

microRNAs (4):
- hsa-miR-24-3p
- hsa-miR-130a-3p
- hsa-miR-197-3p
- hsa-miR-346
